Gene list: Pulmonary Fibrosis MP:0006050
Species: Mus musculus
Database: Enrichr library MGI Mammalian Phenotype Level 4 2024
Set type: genes associated with a phenotype
Resource: http://www.informatics.jax.org/

Genes (28):
Ackr3, Cpb2, Cd59a, Cish, Copa, Cox4i2, Ctsk, Egr1, Entpd1, Rgs16, Golga2, Hck, Id1, Il13, Lyst, Nfe2l2, Pik3cb, Plg, Psen2, Relb, Rxfp1, Sftpd, Spta1, Thy1, Trp53,
Twsg1, Usp38, Wwtr1
